Gene set: venous hemangioma
Species: Homo sapiens
Database: Harmonizome dataset DISEASES Text-mining Gene-Disease Association Evidence Scores
Set type: disease
Association: gene-disease associations from automated text-mining of biomedical literature
Measurement: association by text-mining

Genes (7):
- CALB2 (calbindin 2)
- F8 (coagulation factor VIII)
- CD34 (CD34 molecule)
- WT1 (WT1 transcription factor)
- SYP (synaptophysin)
- HBA1 (hemoglobin subunit alpha 1)
- HBA2 (hemoglobin subunit alpha 2)
